Organism: Caenorhabditis elegans
Source: WormEnrichr library Coexpression Predicted GO Molecular Function 2018
Set type: genes predicted for the term from their co-expression with genes already linked to it

Genes (57):
B0024.11, brc-1, C17G10.1, C34E10.10, C49H3.4, cdk-11.1, ced-4, csn-5, dis-3, dkc-1, ekl-4, emg-1, exos-2, F10E9.4, F56D2.2, fcd-2, garr-1, gpch-1, H35B03.2, hpr-9, jmjd-1.2, let-716, lsm-1, mes-4, mog-2,
mog-7, mtcu-2, mtr-4, nfyb-1, nst-1, nsun-5, nth-1, pmlr-1, pot-1, pro-2, prp-40, rad-50, rbd-1, rha-2, riok-2, rnp-2, rpb-3, rpc-25, rpoa-2, rpoa-49, sld-5, taf-11.3, taf-13, thoc-2, tim-1,
ubh-4, W09C3.4, Y41C4A.9, Y54E10A.10, Y61A9LA.10, ZK1127.4, ZK1127.5

Gene list: RNA methyltransferase activity (GO:0008173)
